# DREB19 binding targets

Organism: Arabidopsis thaliana
Source: Plant Cistrome DAP-seq (O'Malley et al. 2016)
Assay: DAP-seq on native, methylated leaf genomic DNA
Peaks: 3919
Target rule: peak summit from 1,000 bp upstream to 200 bp downstream of the gene start

Genes with a peak near their start (1388):
AT5G44980, AT2G37810, CRK32, AT4G13130, GH9B7, AT1G23390, AT1G45231, XIF, TUF, HTA7, ATVPS33, AT5G42210, AXS2, AT2G42520, AT1G22410, PDIL1-5, NIR1, LGT9, AT2G04280, AT2G21045, AT5G66420, SAUR26, AT1G36150, AT1G34580, CLC-E,
AT2G19410, ELF7, AT2G21187, XID, AT2G07687, AT1G23300, AT3G49230, TOR, AT4G29360, AT3G16530, SNRK2.1, AT1G12440, SARA1A, AT4G16970, AT1G71180, AT4G39753, AT3G22070, AT4G03480, BSK7, SE, AT5G26330, AT2G10950, AT3G49100, AT1G11390, AT4G34415,
AT4G13990, AT2G40400, BBX14, AT4G19150, EDA30, CRF3, Tic22-III, AT3G50230, AT3G01560, SOL1, AT3G51510, WRKY46, SGT1B, AT5G67290, AT1G30920, AT3G09030, AT1G61620, AT4G11745, SK3, AT4G03298, NRPB7, XIB, CBL9, AT1G50400, Fes1C,
AT3G55573, ABCG12, XT1, AT3G49890, CNGC18, AT1G11230, WRKY26, AT5G51440, ZAT6, AT2G37580, AT3G09310, AT4G19890, Tic20-IV, APC3, AT1G27610, Z-ISO, AT3G48800, NP3, G3Pp4, GATA6, AT1G56423, AT1G15860, AT3G60980, AT2G35790, RHA3B,
AT5G41850, HK5, EMB2770, AT3G55570, AT1G65070, NRPC2, AT4G14090, AT1G74545, CYTC-2, IQD25, AT4G25030, AT1G07330, AIRP2, AT1G31835, CDC48C, AT1G62490, WPP1, AT2G37530, TAF13, AT4G32020, AT1G23780, AT1G49380, AT1G68570, AT4G01703, AT1G44125,
AT4G01350, AT5G13980, AT4G25930, AT3G24530, TRX-M4, AT4G14290, MEF20, AT4G18500, AT3G49820, UPL2, AT1G05860, AT2G40270, TRM19, AT2G35920, AT1G70000, AT5G13970, AT5G41450, FADA, AT4G31620, NFU4, AT1G23980, AT1G02380, AT3G25577, CER9, GILP,
AT2G17970, AT1G76020, GolS3, AT1G16210, HVA22D, AT1G07901, ARAC1, AT3G01850, GATA11, PnsB3, GDU6, GRV2, AT2G37585, AT3G19630, AT1G66510, AT4G30150, AT4G22350, AT1G73320, FLA16, MYB12, AT3G17080, AT4G36080, CSI1, IGPD, AT4G23760,
DRT102, AT3G15780, GRP20, AT2G35765, PFK2, PRF3, PLA2-ALPHA, AT5G41109, ENODL18, AT3G06040, PKp3, GTB1, AT2G14520, CKS, AT5G11980, AT1G66500, AT1G32020, PDE331, PME3, NAC3, AT3G18310, AT3G02740, AT3G60650, RIC2, TRZ4,
AT3G19500, AT4G01700, AT5G38670, AT5G12070, HKL3, LCR75, TBL2, TERT, AT4G03295, ACBP4, AT5G13030, AT2G39710, AT1G33265, AT5G16210, AT4G10270, AT1G02410, AT5G35680, LTO1, AT5G02615, AT2G38090, AT4G12432, AT2G34360, AT3G07830, UBC13, ADH1,
AT1G31150, GAPB, AT5G56730, AT3G49925, AT1G14640, EIF2, AT3G60647, SKIP6, ELF9, FAD6, AT4G35985, AT3G14480, MUR3, AT1G62301, AT4G36510, ACR7, AT3G27680, AT3G25580, LTA2, AT1G26160, AT5G66540, MES3, AT1G01810, AT2G34100, AT1G52510,
RCD1, AT2G37310, AT2G40116, AT3G11590, GEX1, AGL15, AT3G14870, AT3G13930, AT4G10740, AT4G11270, AT3G54910, AT1G64760, RAD23A, AFH1, U49.1, AT3G03870, AT4G31010, AT3G05400, AT5G65130, AT5G60800, MGP, AT1G05136, FBP7, AT5G60990, CRR21,
AT2G36970, AT1G65080, AT4G15460, AT3G28330, AT4G09560, DABB1, AT5G03110, bZIP70, ESP3, AT2G47690, TDF1, SRO3, LHCB4.1, EMB2769, TBL25, PGIP1, AT5G46430, AT1G29041, AT1G15825, EMB2765, BIP2, SLK1, AGP2, AT3G13500, AT3G23450,
BGLU7, SOS2, AT1G03200, AT2G14070, ARSK1, MOD1, CB5-E, AT1G61980, PGM, AT4G18501, AT4G04730, AT1G55630, AT1G07728, AT3G48515, EXPA9, GALS1, AT5G10110, LUL3, AT5G07310, AT2G19310, AT2G39620, AT1G53780, AT2G42975, AT3G63380, AT3G46630,
EHB1, PDIL5-3, AT4G07932, AT3G17640, AT5G23590, CAK4, LOX1, AT1G11850, AT4G36648, AT5G01734, AT3G10930, AT2G42270, AT3G13610, sks5, AT2G45700, COR15A, AT3G55566, Tic20-II, AT2G41120, AT5G01740, AT2G37820, AT1G55040, SRC2, AT5G55720, RPE,
AT5G63520, AT3G26130, AT1G73020, AT3G61800, AT1G32650, ABO5, AT1G23610, AT5G61710, HXK1, AT5G46874, AT3G18870, AT4G18580, AT3G14890, AT5G53710, XYLT, AT5G23920, AT3G23660, AT5G27460, NAC089, AT4G14096, PAI1, FUC95A, CAT2, ROC3, AT5G10130,
AT4G13440, SVL4, RABA3, AT3G48460, XW6, AT1G15530, AT3G55870, SPA2, AT2G47844, RLP3, ORC1B, LTI78, HB-3, PEX11D, NDF5, AT3G52480, VTE5, AT3G21790, AT1G77190, AT4G11845, AT5G16100, AT2G26690, ABR1, AT5G62130, AT4G21010,
AT1G76740, MAX2, AT2G47440, OVA5, SYP123, AT4G31030, AT3G16600, AT3G06980, BGLU9, NKS1, PUM10, AT5G37440, AT2G41670, AT2G17710, AT3G11450, AT2G23160, AT1G77655, AT2G33250, CAT5, MYB3R-5, AT4G36600, RAP2.10, AT2G25964, FdC1, AT3G23460,
SKOR, VPS46.2, AT5G14450, AT3G18190, AT3G26110, AT2G01720, AT4G32390, EIF4A-III, AT5G06570, AT5G62730, AT3G46570, AT5G63690, AGP1, NTMC2T5.1, AT3G25060, AT1G47497, AT5G22090, AT2G01680, TMT3, ENODL19, AT5G18180, AT5G08770, AT3G51270, AT5G01970, CNX2,
AT1G71950, AT3G62850, AT2G21130, AT4G27020, AT1G76880, RALFL24, MCT2, AT1G73550, ADS2, PSB27, MEE31, AT3G03847, AT1G11320, AT5G56940, AT1G53460, LON1, AT2G41130, AT1G77780, scpl44, AT1G05770, AT3G15240, AT1G01350, AT3G58930, PIL1, AT2G35640,
AT1G03350, AT3G49950, WRKY8, AT1G10980, AT1G19400, TMT2, SOS3, AT5G02960, AT1G71500, AT4G35730, AT3G54510, AT1G03982, AT5G47690, PAP21, RWA2, FIP1, AT5G61412, DIM1A, AT4G24820, ATH9, CHR1, SGT, sks17, GLYI7, AT1G50390,
MAP2B, AT5G42860, AT3G13840, AT1G04910, AT5G06220, FTRA1, AT1G62130, AT5G49110, AT5G04160, TROL, AT5G40310, AT5G37480, NHD1, AT2G18900, RCAR1, AT5G61890, AT3G07340, RLK902, AT3G61810, GOS12, HVA22K, AT5G57890, AT1G14590, RAB18, AT3G19274,
RMF, AT2G43150, AT1G31840, AT1G72530, EMB1789, AT1G06840, AT3G42660, AT4G38410, BGLU10, AT5G03030, ABI4, AT1G60380, AT3G05130, RAD52-2, AT3G57480, PnsB2, AT1G77680, AT4G14530, GTE7, AT2G36130, AT3G19740, AT5G25080, ALG12, AT2G44210, AT1G01990,
PERK4, AT3G20430, AT5G21970, LIP1, AT2G37320, AT5G17830, AT5G24760, AT1G27135, AT4G26370, AT1G05730, AT2G37200, SUVR4, AACT1, AT3G27025, AT2G31018, AT3G09505, AT3G53670, RBL3, AT3G50682, PLP8, HAC5, PRA1.E, AT5G51900, COG0212, AT1G03240,
PORB, ZW9, AT1G04330, PGPS2, AT1G11380, ESE2, AT3G61010, AT4G11040, AT1G61400, UDG4, MES10, PDIL5-1, AT4G11870, AT1G53530, PHYC, AT4G02100, LSH4, AT3G18952, 4CL8, MYB112, AT5G65590, AT2G42170, ABCG21, CRF7, AT3G49830,
CRR3, AT5G62660, UCC3, AT5G11425, AT2G38780, MT2A, AT2G36580, OMR1, CAK1AT, AT2G36320, AT5G12110, AT2G03490, AT1G03020, CYP72A7, PLDBETA2, AT3G20530, UBL5, CPNIFS, AT4G24830, AT4G18593, LEA7, AT1G02270, AT3G45050, AT3G03852, AT5G66470,
MES1, MIR169l, AT5G40540, AT2G04090, CCP2, AT3G24080, COR413-PM2, PIPK10, CNGC10, LINC2, AT3G25805, CLPC1, AT1G15540, CRK26, AT5G46530, ILP1, AT1G66235, CXE12, LPA1, AT4G13720, GLTP2, AT5G53070, Tic20-V, B160, AT1G25400,
RAP2.1, AT2G25010, AT5G16860, ROF1, LRS1, AT1G04945, AT1G07795, DIC3, AT5G53720, APE1, WNK7, AT1G27620, AT1G18265, AT5G24640, AT3G09440, AT1G50920, AT3G53100, AT5G11780, AT5G53500, AT2G47680, MIR848, AT1G77830, AT4G21140, AT2G45730, LSU1,
AT2G41231, AT4G16980, PCL1, AT3G23700, DHS1, AT4G04223, WRKY58, AT1G13780, FLA13, AT2G01023, AT5G17980, ABCE2, LHCB2.3, AT3G29300, AT5G65880, OTP43, PPT2, AT1G51410, LTI30, AT1G22830, AT5G43950, AT1G19980, AT-IE, AT5G55430, AT2G35830,
MGT4, AT1G18340, AT2G30840, AT3G53668, PUT5, AT5G20310, GulLO1, MIR166d, NATA1, AT5G59840, HSFB2A, QUA1, AT3G05390, AT2G42560, UBQ14, AT1G79660, AT1G09750, AT5G46600, AT3G16680, AT1G72175, AT3G42148, CYCD7;1, AGF1, AT1G43665, EMB1865,
AT1G76185, AGG3, TT5, AT3G26950, AT3G56790, NIA1, LPA66, EMB2730, RABG3c, AT2G37370, AT3G14820, AT3G48810, AT1G05040, CPK15, COP13, AT4G22580, AT3G06890, AT5G23950, AT5G39785, AT5G55780, PLP3a, AT3G20390, AT3G03920, COR47, CDKB1;2,
GH9B8, AT1G26100, AT2G45710, AT2G39100, sks3, MOM, emb2737, EYE, SK5, UGT88A1, HKT1, CESA2, MYB111, GIP1, AT5G03100, LPP3, SIP1, LHCB6, AT4G27852, AT5G14240, AT4G35725, AT1G27480, SKIP, PGR5, GH9C1,
AT1G52680, PP2-B6, AT3G60090, AT2G23672, AT3G49080, SOX, AT3G22421, AT3G14220, AT5G05190, TBL41, NCRK, RAD54, LEA, ADK1, AT4G01400, AT1G53060, MIF3, AT5G15581, AT3G50337, BCA5, UGT85A4, AT5G11770, DGS1, NPX1, AT1G02890,
UGT85A5, UMAMIT43-psi, RGF6, AT5G01595, AT3G52072, HAP6, AKRP, AT5G27470, AT1G78280, ENODL16, AT2G02061, ACA4, AT3G08750, LACS1, AT3G19470, SKS6, TPR2, AT5G22180, AT3G50925, AT1G73875, AT2G14870, RAD23B, TOC159, AT5G25585, AT3G08670,
MEE34, AT1G29470, BAG6, AT5G13760, AT5G08780, RAP2.9, UBP20, PEX19-2, AT1G16705, AT3G11591, AT4G12640, AT2G32210, AT1G04670, AT3G06970, AT2G16900, AT4G01000, AT4G39680, AT5G61290, AT1G56180, AT1G76590, GRF7, AT3G15251, AT4G18280, AT5G14440, EIF4A1,
AT4G30910, AT3G55780, EMB2753, E1 ALPHA, AT4G38260, AT5G66840, TPR3, AT2G43500, EXL4, AT2G47960, PS1, AT2G25370, AT5G42570, AT4G23540, AT1G20967, sks15, AT4G12240, HB52, AT5G24340, AT5G02340, UMAMIT16-psi, DHAR3, AT3G24068, AT1G32290, AT4G21020,
SNRK2.5, AT5G53080, TUB4, AT4G20840, AT4G22360, PLA-I{beta]2, AGD5, TAF11b, AT3G10439, MTHFR2, AT4G38932, AT4G23820, AT3G19920, AT2G21220, AT1G03022, PEX13, GRP7, AT4G12650, AT5G22730, AT1G75860, AT5G66060, AT3G53640, AT3G06142, AT4G22290, AT4G09649,
AT5G25960, PWP2, AT5G56050, AT1G25460, AT3G43623, RPN12a, GSTT2, AT3G51500, AT1G77840, ROPGEF11, AT4G15610, AT1G68220, AT5G57250, AIRP1, MRLK, AT5G51830, AT3G23605, AT3G18282, TRZ1, PPL1, AT3G53990, AT3G45770, AT4G38560, PRP4, PERK14,
TSC10B, AT3G49796, AT3G27770, AT5G20110, AT1G16800, AT1G21790, AT2G22070, AT5G12000, ATRER1C1, AT5G66910, MAGO, PyrD, AT1G13390, PAPS3, AT1G48750, RSR4, EMB976, AT2G37520, AT3G26115, AT2G40233, GLC, DPA4, AT1G75600, AT3G14380, AT2G44410,
AT5G37470, TRM10, AT1G71850, AKR2, CESA1, AT1G49900, AT4G23520, AT4G31420, AT5G06660, GG1, AGO3, AT3G42150, BIO1, AT1G79190, AT5G19900, AT3G44950, AT2G43871, emb2742, AT2G28480, FRS2, ATXR6, ACS4, AT4G38810, AT5G17460, MRH2,
MRPL11, AT5G06210, AT4G31430, AT3G60897, AT1G02070, DRH1, AT2G13960, ABCB16, AT4G27720, TRX z, AT1G72240, AT3G25640, AT3G25727, AT1G30260, MED22B, mtHsc70-1, AT5G20160, AT2G27630, AT5G10980, AT2G34970, AT1G13930, AT1G19970, AT5G15940, AT2G43580, PGL34,
AT5G60460, AT1G75090, AT2G43870, AT4G07950, SAG21, AT4G12290, APC7, AT5G42640, AT2G23118, AT1G08210, AT2G35090, LIS, LTP2, AT5G25070, GlcNAc1pUT1, AT1G69080, AT1G77420, CYP705A8, AT2G32430, AT3G54130, AT4G20080, ABCG31, AT3G10120, AT4G21570, IDL1,
AT1G15830, AT3G30460, AT1G30800, AT3G45040, AT1G25320, AT3G43840, PDV1, AT3G29240, AT5G49920, VAB1, GATL3, WRKY15, WRKY38, AT1G31870, AT1G13370, AT4G29070, AT4G38150, AT2G21960, AT2G29670, AT2G21180, ALMT9, AT4G09150, AT3G30841, AT1G02710, LHCB4.2,
MAMI, AT3G52470, AT3G23840, AT2G01010, SHH2, PnsB1, AT3G07025, LSU3, AT2G43110, MIR169k, MAPKKK5, AT2G47850, AT3G48550, AT2G20330, RAS1, AT2G34910, AT3G07870, AT2G01580, AT4G12680, KIN2, AT5G23340, AT4G34310, LST8-1, AT5G46650, AT1G71370,
PBC2, AT5G21020, AT4G30825, AT2G18190, AT1G50910, AT4G02820, OLEO4, AT4G39838, AT5G10120, AT4G27790, AT5G49138, AT3G45880, AT4G22380, AT5G39581, AT1G11930, XRCC2, AT4G37895, ETP1, EML3, AT2G39600, RPL9, AT1G51370, AT3G56420, AT1G14680, NF-YC1,
AT5G23600, CYP94D2, AT5G49800, AT2G40200, TAF11, BIN4, AT3G55920, GGH3, TUA3, AT5G16250, ATZW10, AT1G62333, AT3G04890, AT3G60270, SAP7, AT3G09750, AT3G18880, AT1G19310, emb1644, AT1G27420, NHL3, AT5G41500, CAND1, AT3G24710, AT5G53910,
scpl39, ABCI21, AT3G07790, AT2G38330, AT1G03620, AT1G35500, AT5G10290, AT2G41760, AT1G55365, FAH1, AT1G50270, BUBR1, AT4G21926, PYM, ECS1, AT4G34300, RIBA2, LPP2, AT4G23840, AT4G38401, AT5G64430, ABCG32, AT4G17560, PUP14, AT3G25590,
VHA-A1, AT4G30240, PSAH-1, AT1G06750, DEAR3, GSTU6, AT5G24650, MAF1, AT4G38820, AT3G62710, H2AXA, AT3G07565, RLP32, AT1G74860, AT1G25370, AT4G26375, AT5G27510, AT2G13440, ABCB1, AT2G25697, AT2G24060, ATCHR12, AT5G38155, AT1G78530, MIS12,
AT1G03990, AT2G45161, AT2G08986, RPL3B, AT4G14300, AT3G60730, AT3G13120, AT5G27370, RALFL25, AT2G20250, AT5G11900, AT3G53870, SK4, UBP14, AT3G41979, POM1, Tic20-I, AT3G01860, AT2G46520, AT5G07315, MPK20, AT4G34090, AT1G12870, AT3G04650, AT2G21440,
TOP3A, AT3G50140, FH19, AT2G02730, PAT2, AT2G21237, UBP13, AT3G57470, AT1G73750, AT2G36571, TOM20-4, PRHA, AT2G01410, GAMMA-TIP, BIG, AT1G45248, CYP96A5, AT2G05812, AT2G45930, AT3G45965, UPL4, Cand6, UBP7, ENODL17, AT3G01060,
AT3G59068, AT4G04221, AT2G25760, AT3G51265, AT1G78040, AT3G10440, AT5G17070, AT5G47229, AT3G01920, PTAC2, AT5G02815, AT5G53850, AT4G39360, EXLA1, AT3G49140, CLPP6, CYP707A4, PRA1.G1, LOS4, PYL7, CYP71A19, AT5G13200, ERD14, GSTU22, scpl26,
AT4G33070, ABCI19, TPPF, AT5G19025, AT4G26880, AT1G05894, DGR2, AT2G36835, ORP1A, AT2G22900, UVI4, AT5G65100, AT2G28600, RACK1C_AT, AT1G23600, MEE25, AT5G62200, PRF5, AT5G58530, AT3G02900, AT5G39580, AUF2, NTRC, AT1G64500, AT2G42320,
AT4G14225, AT5G59130, HEMA1, AT1G09280, AT2G32820, AT2G32220, AT2G45780, AT5G39940, AT1G53010, AT5G37750, PLP3b, SEC15A, TRXF1, AT5G14890, AtkdsA1, AT2G27090, AT1G52630, IAGLU, PMM, AT3G25855, AT1G04300, AT1G05780, ATL43, EMB2795, AT5G50930,
OASA1, AT2G36570, AT4G17920, ABCG5, FRS6, PTP1, AT5G24500, AT2G34530, AT1G67700, AT2G42970, AT5G05220, AT5G06865, AT5G62620, GATA3, AT1G35420, FBW2, AT1G11740, AT2G27505, ATMAP4K ALPHA1, JAZ3, PFK5, AT5G53260, EXLA2, EMB3131, AT1G08890,
AT2G25130, AT1G27210, AT3G10060, MES5, GCH, AT2G33550, AT1G20150, AT5G07570, AT4G03610, VDAC5, AT4G24790, UNE2, AT3G15710, AT4G10030, AT5G66240, AT4G36010, AT5G02450, AT3G15520, AT1G32860, PDE338, HVA22E, PPCK2, AT3G26720, AT1G45010, WIP3,
AT4G34412, AT5G64910, AT4G33355, FUT8, EMB3135, AT5G27980, CYP83A1, HSP81-2, AT1G17350, AT1G01210, PDC3, AT5G03980, AT4G17930, AT4G12600, J11, AT2G14760, GLCAK, AT5G57370, AT4G26980, EULS3, AT2G17190, AT1G19200, GIK, AT1G75870, AT4G02650,
HSFA3, AT4G01410, AT4G16490, PABN1, AT5G67020, AT1G13820, AT1G07500, AT2G42550, AT1G72430, AT1G61590, PUM16, NF-YB3, AT2G45620

Family: AP2EREBP
Product: Integrase-type DNA-binding superfamily protein
GEO sample: GSM1925078
